# Femoroacetabular impingement

Organism: Homo sapiens
Source: Human Phenotype Ontology gene annotations

Femoroacetabular impingement (FAI) results from one or more bony abnormalities that lead to abnormal contact between the acetabulum and the femoral head or neck. The femoral abnormality is proposed to cause compression and shear stresses in the region between the labrum and cartilage, anterosuperiorly. These stresses cause a separation between the labrum and cartilage as the labrum is pushed outwards and the cartilage is pushed centrally. This eventually leads to articular degeneration and eventually global hip osteoarthritis.

Genes with this phenotype in their diseases (2):
- EXT1 (exostosin glycosyltransferase 1): Multiple osteochondromas (ORPHA:321, occasional)
- EXT2 (exostosin glycosyltransferase 2): Multiple osteochondromas (ORPHA:321, occasional)

Identifier: HP:0030883
Synonyms: Femoral acetabular impingement
Parent terms: is a Abnormal hip joint morphology
